Organism: Xenopus tropicalis
Source: Gene Ontology annotations
Aspect: molecular function
Evidence codes: IBA biological aspect of ancestor; IEA electronic annotation

Genes annotated directly (2):
- LOC100494440 (putative neutral ceramidase C): enables, IEA
- naaa (N-acylethanolamine acid amidase): enables, IEA

Genes annotated directly: enables, IEA; IBA (5):
acer3, asah2, acer1, asah1, acer2

GO term: N-acylsphingosine amidohydrolase activity
Catalysis of the reaction: an N-acylsphing-4-enine + H2O = a fatty acid + sphing-4-enine.
Identifier: GO:0017040
Parent terms: is a hydrolase activity, acting on carbon-nitrogen (but not peptide) bonds, in linear amides
